# tolfenamic acid

Organism: Homo sapiens
Source: DSigDB
Evidence: ChEMBL activity

Targets (6):
- ATG4B (autophagy related 4B cysteine peptidase): IC50 8170.0 nM
- CYP1A2 (cytochrome P450 family 1 subfamily A member 2): AC50 3162.28 nM
- CYP2C9 (cytochrome P450 family 2 subfamily C member 9): AC50 3162.28 nM; Potency 3162.3 nM
- EHMT2 (euchromatic histone lysine methyltransferase 2): Potency 44668.4 nM
- HIF1A (hypoxia inducible factor 1 subunit alpha): Potency 10000.0 nM
- HPGD (15-hydroxyprostaglandin dehydrogenase): Potency 14125.4 nM
